RNA polymerase II CTD heptapeptide repeat S2 kinase activity
Homo sapiens, Gene Ontology annotations

Catalysis of the reaction: ATP + RNA polymerase II large subunit CTD heptapeptide repeat (consensus YSPTSPS) = ADP + H+ + RNA polymerase II large subunit phosphoserine (position 2).

Identifier: GO:0140834
Synonyms: RNA polymerase II C-terminal domain S2 kinase activity
Parent terms: is a RNA polymerase II CTD heptapeptide repeat kinase activity
Aspect: molecular function
Evidence codes: IDA direct assay; IEA electronic annotation

Genes annotated directly (2):
- CDK11A (cyclin dependent kinase 11A): enables, IDA PMID:32367068; IDA PMID:36104565; IDA (has input POLR2A; part of RNA polymerase II promoter clearance) PMID:40858114; IEA
- CDK11B (cyclin dependent kinase 11B): enables, IDA PMID:32367068; IDA PMID:36104565; IDA PMID:38019613; IDA (has input POLR2A; part of RNA polymerase II promoter clearance) PMID:40858114; 1 more
